Ichthyosis lamellar 2
Homo sapiens, Enrichr library Rare Diseases GeneRIF Gene Lists

Set type: genes associated with a disease
Resource: https://www.ncbi.nlm.nih.gov/gene/about-generif

Genes (27):
- ALOX12 (arachidonate 12-lipoxygenase, 12S type)
- CYP4F22 (cytochrome P450 family 4 subfamily F member 22)
- TGM1 (transglutaminase 1)
- DSC1 (desmocollin 1)
- KRT10 (keratin 10)
- NIPAL4 (NIPA like domain containing 4)
- SNAP29 (synaptosome associated protein 29)
- KLK5 (kallikrein related peptidase 5)
- PNPLA1 (patatin like domain 1, omega-hydroxyceramide transacylase)
- TGM5 (transglutaminase 5)
- IL23A (interleukin 23 subunit alpha)
- VPS33B (VPS33B late endosome and lysosome associated)
- CST6 (cystatin E/M)
- PPARD (peroxisome proliferator activated receptor delta)
- DSG1 (desmoglein 1)
- ABHD5 (abhydrolase domain containing 5, lysophosphatidic acid acyltransferase)
- STS (steroid sulfatase)
- FLG (filaggrin)
- ABCA12 (ATP binding cassette subfamily A member 12)
- ALOX12B (arachidonate 12-lipoxygenase, 12R type)
- KLK7 (kallikrein related peptidase 7)
- KRT2 (keratin 2)
- IL17A (interleukin 17A)
- KRT1 (keratin 1)
- ALOXE3 (arachidonate epidermal lipoxygenase 3)
- SPINK5 (serine peptidase inhibitor Kazal type 5)
- CYP4V2 (cytochrome P450 family 4 subfamily V member 2)
